# PGR (progesterone receptor) (part 2 of 14)

Organism: Homo sapiens
Source: GTRD 20.06
Method: at least one ChIP-seq meta-cluster of the factor in the promoter, -1000 to +100 bp from the transcription start site

Bound genes, continued:
AC123768.2, AC123786.1, AC123912.1, AC123912.2, AC123912.4, AC124057.1, AC124066.1, AC124067.1, AC124067.2, AC124067.4, AC124069.1, AC124276.1, AC124283.1, AC124283.3, AC124290.2, AC124301.1, AC124312.2, AC124312.3, AC124319.2, AC124784.1, AC124861.1, AC124944.1, AC125257.1, AC125257.2, AC125494.1,
AC125494.2, AC125603.1, AC125603.3, AC125613.1, AC125807.2, AC126118.1, AC126175.2, AC126177.3, AC126365.1, AC126696.1, AC126755.3, AC126763.1, AC126768.1, AC126768.2, AC126773.3, AC126773.6, AC127002.2, AC127024.2, AC127024.5, AC127024.6, AC127029.2, AC127459.1, AC127496.2, AC127496.3, AC127496.5,
AC127496.6, AC127502.2, AC127521.1, AC127522.1, AC127537.1, AC128687.2, AC128709.1, AC128709.3, AC129492.2, AC129510.1, AC130324.3, AC130343.2, AC130371.1, AC130371.2, AC130456.4, AC130650.1, AC130895.1, AC131009.2, AC131009.3, AC131157.1, AC131159.1, AC131159.2, AC131212.1, AC131235.3, AC131238.1,
AC131254.2, AC131274.1, AC131274.4, AC131934.1, AC131971.1, AC132192.1, AC132217.1, AC132219.1, AC132803.1, AC132825.3, AC132872.1, AC132872.2, AC132872.3, AC132938.1, AC133106.1, AC133539.1, AC133540.1, AC133550.3, AC133552.5, AC133634.1, AC133644.2, AC133919.1, AC134043.2, AC134312.1, AC134312.3,
AC134312.4, AC134312.6, AC134349.1, AC134407.1, AC134508.1, AC134682.1, AC134772.1, AC135012.1, AC135048.2, AC135048.3, AC135050.3, AC135050.4, AC135050.5, AC135166.1, AC135178.4, AC135279.4, AC135371.1, AC135388.1, AC135507.1, AC135782.3, AC135895.1, AC136188.1, AC136475.2, AC136475.3, AC136475.4,
AC136475.5, AC136475.7, AC136475.8, AC136475.9, AC136628.4, AC136698.1, AC136777.1, AC137579.1, AC137579.2, AC137590.1, AC137590.2, AC137630.2, AC137630.3, AC137834.2, AC137894.1, AC137936.1, AC138028.3, AC138028.4, AC138028.5, AC138028.6, AC138123.1, AC138207.1, AC138207.4, AC138230.1, AC138331.1,
AC138393.3, AC138466.1, AC138466.3, AC138512.1, AC138761.1, AC138761.4, AC138811.1, AC138904.3, AC138932.2, AC138932.5, AC138956.2, AC139099.3, AC139100.1, AC139100.2, AC139149.1, AC139491.3, AC139493.2, AC139530.1, AC139792.1, AC139887.1, AC139887.4, AC140118.1, AC140725.1, AC141586.3, AC142472.1,
AC144450.1, AC144831.1, AC144836.1, AC145124.1, AC145207.1, AC145207.2, AC145207.6, AC145207.7, AC145285.3, AC145285.6, AC145423.2, AC145423.3, AC145625.1, AC147067.1, AC147067.2, AC147651.3, AC148476.1, AC148477.4, AC211433.2, AC211476.2, AC231533.1, AC233266.2, AC233280.1, AC233701.1, AC233702.9,
AC233728.1, AC233992.1, AC233992.3, AC234778.2, AC234917.1, AC239799.1, AC239800.2, AC239802.1, AC239803.1, AC239868.3, AC242022.1, AC242426.2, AC242426.3, AC242842.1, AC242988.1, AC243547.2, AC243571.2, AC243585.1, AC243585.2, AC243654.1, AC243654.3, AC243773.1, AC243773.2, AC243829.1, AC243830.3,
AC243960.1, AC243960.3, AC243965.2, AC243967.3, AC244034.2, AC244250.1, AC244453.2, AC244453.3, AC244502.3, AC244517.11, AC244517.4, AC244517.7, AC244517.9, AC245014.1, AC245014.3, AC245036.5, AC245041.2, AC245052.1, AC245060.2, AC245100.1, AC245100.6, AC245140.2, AC245164.1, AC245519.1, AC245884.1,
AC245884.8, AC245884.9, AC246785.3, AC246787.2, AC247036.1, AC254562.3, AC254629.1, AC254633.1, ACAA1, ACAA2, ACACA, ACACB, ACAD10, ACAD11, ACAD8, ACAD9, ACADL, ACADM, ACADS, ACADSB, ACADVL, ACAN, ACAP1, ACAP2, ACAP3,
ACAT1, ACAT2, ACBD3, ACBD4, ACBD5, ACBD7, ACCS, ACD, ACE, ACE2, ACE2-DT, ACER1, ACER2, ACER3, ACHE, ACIN1, ACKR1, ACKR2, ACKR3, ACKR5, ACLY, ACNATP, ACO1, ACO2, ACOT1,
ACOT11, ACOT12, ACOT13, ACOT2, ACOT4, ACOT6, ACOT7, ACOT8, ACOT9, ACOX1, ACOX2, ACOX3, ACOXL, ACP1, ACP2, ACP3, ACP4, ACP5, ACP6, ACP7, ACR, ACRBP, ACRP1, ACSBG1, ACSBG2,
ACSF2, ACSF3, ACSL1, ACSL3, ACSL4, ACSL5, ACSL6, ACSM1, ACSM3, ACSM4, ACSM5, ACSS1, ACSS2, ACSS3, ACTA1, ACTA2, ACTA2-AS1, ACTB, ACTBP12, ACTBP14, ACTE1P, ACTG1, ACTG1P12, ACTG1P15, ACTG1P25,
ACTG2, ACTL10, ACTL6A, ACTL6B, ACTL8, ACTMAP, ACTN1, ACTN1-DT, ACTN2, ACTN3, ACTN4, ACTR10, ACTR1A, ACTR1B, ACTR2, ACTR3, ACTR3-AS1, ACTR3B, ACTR3C, ACTR5, ACTR6, ACTR8, ACTRT2, ACTRT3, ACVR1,
ACVR1B, ACVR1C, ACVR2A, ACVR2B, ACVR2B-AS1, ACVRL1, ACY1, ACY3, ACYP1, ACYP2, AD000671.3, ADA, ADA2, ADAD1, ADAD2, ADAD2-AS1, ADAM10, ADAM11, ADAM12, ADAM15, ADAM17, ADAM18, ADAM19, ADAM19-AS1, ADAM1B,
ADAM2, ADAM20P1, ADAM21P1, ADAM22, ADAM23, ADAM28, ADAM29, ADAM30, ADAM32, ADAM33, ADAM3A, ADAM5, ADAM6, ADAM8, ADAM9, ADAMTS1, ADAMTS10, ADAMTS12, ADAMTS13, ADAMTS14, ADAMTS15, ADAMTS16, ADAMTS16-DT, ADAMTS17, ADAMTS18,
ADAMTS19, ADAMTS2, ADAMTS20, ADAMTS3, ADAMTS4, ADAMTS5, ADAMTS6, ADAMTS7, ADAMTS7P1, ADAMTS7P3, ADAMTS7P4, ADAMTS8, ADAMTS9, ADAMTS9-AS1, ADAMTS9-AS2, ADAMTSL1, ADAMTSL2, ADAMTSL3, ADAMTSL4, ADAMTSL4-AS2, ADAMTSL5, ADAP1, ADAP2, ADAR, ADARB1,
ADARB2, ADARB2-AS1, ADAT1, ADAT2, ADAT3, ADCK1, ADCK2, ADCK5, ADCY1, ADCY10, ADCY10P1, ADCY2, ADCY3, ADCY4, ADCY5, ADCY6, ADCY6-DT, ADCY7, ADCY8, ADCY9, ADCYAP1, ADCYAP1R1, ADD1, ADD2, ADD3,
ADD3-AS1, ADGB, ADGB-DT, ADGRA1, ADGRA2, ADGRA3, ADGRA3P1, ADGRB1, ADGRB2, ADGRB3, ADGRD1, ADGRD2, ADGRE2, ADGRE3, ADGRE5, ADGRF1, ADGRF3, ADGRF4, ADGRF5, ADGRF5P1, ADGRG1, ADGRG2, ADGRG3, ADGRG4, ADGRG5,
ADGRG6, ADGRG7, ADGRL1, ADGRL1-AS1, ADGRL2, ADGRL3, ADGRL4, ADGRV1, ADH1B, ADH1C, ADH4, ADH5, ADH5P3, ADH6, ADH7, ADHFE1, ADI1, ADIG, ADIPOQ, ADIPOR1, ADIPOR2, ADIRF, ADISSP, ADK, ADM,
ADM2, ADM5, ADNP, ADNP-AS1, ADNP2, ADO, ADORA1, ADORA2A, ADORA2B, ADORA3, ADPGK, ADPGK-AS1, ADPRH, ADPRHL1, ADPRM, ADPRS, ADRA1A, ADRA1B, ADRA1D, ADRA2A, ADRA2B, ADRA2C, ADRB1, ADRB3, ADRM1,
ADSL, ADSS1, ADSS2, ADTRP, AEBP1, AEBP2, AEN, AF038458.2, AF067845.5, AF096876.1, AF106564.1, AF107885.2, AF111167.1, AF111169.1, AF111169.2, AF111169.3, AF124730.1, AF127936.1, AF129075.2, AF129408.1, AF131215.2, AF131216.4, AF181450.1, AF186192.1, AF186192.3,
AF213884.3, AF230666.1, AF235103.1, AF241728.1, AF279873.3, AFAP1, AFAP1-AS1, AFAP1L1, AFAP1L2, AFDN, AFF1, AFF2, AFF3, AFF4, AFF4-DT, AFG1L, AFG2A, AFG2B, AFG3L1P, AFG3L2, AFMID, AFTPH, AGA, AGA-DT, AGAP1,
AGAP1-IT1, AGAP11, AGAP2, AGAP2-AS1, AGAP3, AGAP5, AGAP6, AGBL1, AGBL2, AGBL3, AGBL4, AGBL4-AS1, AGBL5, AGBL5-AS1, AGER, AGFG1, AGFG2, AGGF1, AGGF1P4, AGGF1P6, AGGF1P7, AGGF1P8, AGGF1P9, AGK, AGK-DT,
AGKP2, AGL, AGMAT, AGMO, AGO1, AGO2, AGO3, AGO4, AGPAT1, AGPAT2, AGPAT3, AGPAT4, AGPAT4-IT1, AGPAT5, AGPS, AGPS-DT, AGR2, AGR3, AGRN, AGT, AGTPBP1, AGTR1, AGTRAP, AGXT, AGXT2,
AHCTF1, AHCY, AHCYL1, AHCYL2, AHCYP2, AHCYP3, AHCYP4, AHCYP7, AHDC1, AHI1, AHI1-DT, AHNAK, AHNAK2, AHR, AHRR, AHSA1, AHSA2P, AHSG, AIDA, AIDAP2, AIF1, AIF1L, AIFM1, AIFM2, AIFM3,
AIG1, AIG1P1, AIM2, AIMP1, AIMP2, AIP, AIPL1, AIRE, AIRIM, AJ003147.1, AJ003147.2, AJ009632.1, AJ009632.2, AJ011931.1, AJ239318.1, AJM1, AJUBA, AK1, AK2, AK2P1, AK3, AK3P3, AK3P4, AK3P7, AK4,
AK4P5, AK5, AK6, AK6P2, AK7, AK8, AK9, AKAIN1, AKAP1, AKAP1-DT, AKAP10, AKAP11, AKAP12, AKAP13, AKAP14, AKAP17A, AKAP19, AKAP2, AKAP3, AKAP5, AKAP6, AKAP7, AKAP8, AKAP8L, AKAP9,
AKIP1, AKIRIN1, AKIRIN1P1, AKIRIN2, AKNA, AKNAD1, AKR1A1, AKR1B1, AKR1B15, AKR1C1, AKR1C2, AKR1C3, AKR1C6P, AKR1D1, AKR1E2, AKR7A2, AKR7L, AKT1, AKT1S1, AKT2, AKT3, AKT3-IT1, AKTIP, AL008635.1, AL008718.2,
AL008718.3, AL008721.1, AL008721.2, AL008723.1, AL008726.1, AL008729.2, AL009050.1, AL009181.1, AL020994.3, AL020996.1, AL020997.2, AL021026.1, AL021153.1, AL021391.1, AL021408.1, AL021578.1, AL021707.1, AL021707.3, AL021707.5, AL021707.6, AL021707.7, AL021807.1, AL021878.2, AL022157.1, AL022310.1,
AL022313.2, AL022313.4, AL022315.1, AL022318.1, AL022322.1, AL022322.2, AL022323.2, AL022323.4, AL022324.3, AL022328.1, AL022328.3, AL022329.3, AL022334.2, AL022341.2, AL022724.2, AL023581.2, AL023584.1, AL023693.1, AL023803.3, AL023806.1, AL023881.1, AL031008.1, AL031056.1, AL031118.1, AL031123.2,
AL031274.1, AL031275.1, AL031280.1, AL031428.1, AL031429.2, AL031432.1, AL031432.3, AL031587.2, AL031587.4, AL031593.1, AL031598.1, AL031599.1, AL031600.3, AL031651.1, AL031663.3, AL031665.2, AL031666.3, AL031670.1, AL031674.1, AL031687.1, AL031705.1, AL031709.1, AL031710.2, AL031714.1, AL031717.1,
AL031722.1, AL031733.2, AL031767.1, AL031768.1, AL031772.1, AL031775.1, AL031775.2, AL031848.2, AL031985.3, AL033381.1, AL033381.2, AL033384.1, AL033528.2, AL034376.2, AL034428.1, AL034546.1, AL034548.1, AL034550.1, AL035250.2, AL035252.3, AL035404.2, AL035415.1, AL035420.3, AL035425.2, AL035427.1,
AL035461.2, AL035541.1, AL035701.1, AL049536.1, AL049541.1, AL049541.2, AL049569.1, AL049594.1, AL049597.2, AL049612.1, AL049646.1, AL049648.1, AL049651.2, AL049775.3, AL049777.1, AL049780.2, AL049794.2, AL049796.1, AL049812.2, AL049829.2, AL049833.2, AL049836.2, AL049840.3, AL049840.4, AL049840.6,
AL049870.3, AL049871.1, AL049874.3, AL050327.1, AL050338.1, AL050344.1, AL050402.1, AL050403.2, AL050404.1, AL078587.1, AL078590.1, AL078604.2, AL078605.1, AL080251.1, AL080276.2, AL080313.1, AL080317.1, AL096677.2, AL096803.4, AL096814.1, AL096828.1, AL096828.3, AL096869.3, AL109614.1, AL109811.1,
AL109811.4, AL109837.2, AL109914.1, AL109923.1, AL109954.1, AL109976.1, AL110115.1, AL110115.2, AL110292.1, AL110504.1, AL117190.2, AL117328.2, AL117332.1, AL117335.1, AL117341.1, AL117348.1, AL117378.2, AL117379.1, AL118505.1, AL118508.2, AL118522.1, AL118558.3, AL121578.3, AL121583.1, AL121612.1,
AL121672.1, AL121672.3, AL121757.2, AL121759.2, AL121760.1, AL121761.1, AL121772.2, AL121781.1, AL121790.1, AL121790.2, AL121796.1, AL121809.2, AL121820.2, AL121829.2, AL121845.4, AL121885.1, AL121890.5, AL121901.1, AL121906.1, AL121906.2, AL121917.2, AL121929.1, AL121929.2, AL121944.1, AL121970.1,
AL121985.1, AL121987.1, AL121988.1, AL121992.2, AL121992.3, AL121999.1, AL122008.1, AL122034.1, AL122035.1, AL122035.2, AL122125.1, AL132640.3, AL132642.1, AL132655.2, AL132655.3, AL132656.3, AL132657.2, AL132711.1, AL132712.1, AL132712.2, AL132719.1, AL132765.2, AL132796.2, AL132801.1, AL132822.1,
AL132855.1, AL132857.1, AL133163.2, AL133163.3, AL133230.1, AL133232.1, AL133240.1, AL133243.3, AL133255.1, AL133260.2, AL133268.2, AL133297.1, AL133299.1, AL133304.2, AL133304.3, AL133342.1, AL133343.1, AL133346.1, AL133355.1, AL133368.2, AL133370.1, AL133372.2, AL133387.1, AL133396.2, AL133406.3,
AL133410.1, AL133445.2, AL133467.2, AL133481.1, AL133481.3, AL133492.1, AL133499.1, AL133551.1, AL135746.1, AL135818.2, AL135878.1, AL135902.2, AL135905.1, AL135910.1, AL135936.1, AL135937.1, AL135960.1, AL136090.1, AL136099.1, AL136115.1, AL136115.2, AL136131.2, AL136131.3, AL136141.1, AL136172.1,
AL136181.1, AL136221.1, AL136295.2, AL136298.1, AL136301.1, AL136307.1, AL136309.4, AL136322.1, AL136360.2, AL136361.1, AL136368.1, AL136376.1, AL136501.1, AL136531.1, AL136982.2, AL136982.7, AL136984.1, AL136985.2, AL136987.1, AL137003.2, AL137009.1, AL137024.1, AL137026.1, AL137027.1, AL137060.3,
AL137071.1, AL137076.1, AL137078.1, AL137078.2, AL137127.1, AL137230.1, AL137246.1, AL137246.2, AL137779.1, AL137796.1, AL137798.1, AL137802.1, AL137802.2, AL137856.1, AL138478.1, AL138686.1, AL138760.1, AL138762.1, AL138767.1, AL138812.1, AL138831.1, AL138831.2, AL138885.2, AL138895.1, AL138916.1,
AL138918.1, AL138963.1, AL138966.2, AL138995.1, AL139002.1, AL139023.1, AL139035.1, AL139081.1, AL139099.1, AL139099.4, AL139118.1, AL139123.1, AL139124.1, AL139130.1, AL139142.1, AL139161.1, AL139193.1, AL139237.1, AL139240.1, AL139241.1, AL139246.1, AL139246.4, AL139246.5, AL139254.1, AL139280.1,
AL139286.2, AL139287.1, AL139288.1, AL139317.3, AL139327.2, AL139349.1, AL139383.1, AL139384.2, AL139393.2, AL139407.1, AL139412.1, AL139420.2, AL139424.1, AL139807.1, AL157359.1, AL157371.1, AL157373.2, AL157392.3, AL157392.4, AL157392.5, AL157400.1, AL157400.5, AL157413.1, AL157414.1, AL157414.2,
AL157709.1, AL157813.1, AL157832.2, AL157834.1, AL157871.5, AL157871.6, AL157884.2, AL157888.1, AL157904.1, AL157932.1, AL157938.2, AL157955.1, AL158055.1, AL158071.4, AL158071.5, AL158151.2, AL158151.3, AL158151.4, AL158152.2, AL158163.2, AL158166.1, AL158206.1, AL158207.2, AL158211.2, AL158211.3,
AL158801.3, AL158817.1, AL158832.1, AL158834.1, AL158835.2, AL158847.1, AL159153.1, AL160004.1, AL160006.1, AL160163.1, AL160271.2, AL160286.2, AL160286.3, AL160291.1, AL160313.1, AL160408.2, AL160408.3, AL160408.4, AL160411.1, AL160413.1, AL161421.1, AL161638.1, AL161638.2, AL161640.1, AL161668.1,
AL161668.4, AL161669.3, AL161729.2, AL161729.4, AL161756.1, AL161757.5, AL161772.1, AL161785.2, AL161785.3, AL161891.1, AL161896.1, AL161908.2, AL161909.2, AL161937.1, AL161938.1, AL162151.1, AL162171.1, AL162231.2, AL162258.2, AL162274.1, AL162311.3, AL162384.1, AL162386.2, AL162391.1, AL162412.1,
AL162426.1, AL162431.1, AL162497.1, AL162591.2, AL162595.2, AL162632.3, AL162713.1, AL162724.1, AL162726.1, AL162727.1, AL162741.1, AL163953.1, AL163974.1, AL352955.1, AL352979.2, AL353052.2, AL353150.1, AL353152.1, AL353581.1, AL353593.1, AL353600.1, AL353604.1, AL353622.2, AL353651.1, AL353681.1,
AL353699.1, AL353708.1, AL353708.3, AL353743.2, AL353747.2, AL353771.1, AL353801.1, AL353801.2, AL353801.3, AL353803.2, AL353803.4, AL353803.5, AL354674.1, AL354694.1, AL354707.1, AL354726.1, AL354733.2, AL354811.1, AL354813.1, AL354824.1, AL354836.1, AL354861.2, AL354861.3, AL354872.2, AL354892.1,
AL354919.1, AL354919.2, AL354949.1, AL354956.1, AL354984.1, AL354984.2, AL355001.2, AL355075.4, AL355076.2, AL355102.5, AL355297.2, AL355303.1, AL355306.2, AL355310.3, AL355312.2, AL355314.1, AL355376.1, AL355472.2, AL355472.3, AL355482.1, AL355482.2, AL355483.1, AL355483.2, AL355483.3, AL355490.2,
AL355497.2, AL355581.1, AL355607.1, AL355803.1, AL355810.1, AL355870.1, AL355974.2, AL355990.2, AL355994.3, AL356017.1, AL356019.1, AL356055.1, AL356108.1, AL356130.1, AL356130.2, AL356289.1, AL356309.1, AL356309.2, AL356310.1, AL356311.1, AL356414.1, AL356441.1, AL356481.3, AL356488.2, AL356489.1,
AL356652.1, AL356740.3, AL356859.1, AL356966.1, AL357033.1, AL357033.3, AL357054.3, AL357054.4, AL357078.1, AL357078.2, AL357093.1, AL357127.1, AL357140.2, AL357314.1, AL357500.1, AL357514.1, AL357518.1, AL357552.2, AL357558.1, AL357673.2, AL357874.2, AL357936.1, AL358115.1, AL358176.4, AL358394.1,
AL358472.3, AL358472.4, AL358473.1, AL358613.2, AL358779.1, AL358781.1, AL358790.1, AL358876.2, AL358933.1, AL359091.4, AL359091.5, AL359182.1, AL359232.1, AL359233.1, AL359237.1, AL359258.2, AL359317.1, AL359397.1, AL359397.2, AL359475.1, AL359502.1, AL359532.1, AL359551.1, AL359555.1, AL359636.1,
AL359636.2, AL359693.1, AL359706.1, AL359710.1, AL359711.2, AL359764.1, AL359771.1, AL359878.1, AL359881.3, AL359915.1, AL359918.2, AL359979.1, AL360012.1, AL360013.2, AL360091.2, AL360093.1, AL360157.1, AL360169.1, AL360169.2, AL360175.1, AL360181.1, AL360181.2, AL360181.4, AL360182.2, AL360268.1,
AL360268.2, AL360270.3, AL365181.1, AL365181.4, AL365184.1, AL365203.2, AL365295.1, AL365356.3, AL365356.4, AL365434.1, AL365436.2, AL389889.1, AL390195.1, AL390208.1, AL390254.1, AL390294.1, AL390718.1, AL390719.2, AL390728.5, AL390774.2, AL390778.1, AL390786.1, AL390816.1, AL390816.2, AL390856.1,
AL390860.1, AL390866.1, AL390961.1, AL390961.2, AL391069.1, AL391069.3, AL391095.1, AL391119.1, AL391262.1, AL391335.1, AL391421.1, AL391422.3, AL391645.1, AL391834.1, AL391863.2, AL391869.1, AL392046.1, AL392083.1, AL392086.1, AL392089.1, AL392172.1, AL392183.1, AL441943.2, AL442067.1, AL442125.1,
AL442125.2, AL442128.2, AL442163.1, AL445074.1, AL445190.1, AL445222.1, AL445228.1, AL445237.1, AL445288.1, AL445307.1, AL445309.1, AL445423.1, AL445471.2, AL445490.1, AL445531.1, AL445623.1, AL445645.1, AL445685.1, AL445933.2, AL449266.1, AL449423.1, AL450003.1, AL450263.1, AL450306.1, AL450322.1,
AL450344.1, AL450344.3, AL450345.1, AL450426.1, AL450990.1, AL450992.1, AL451007.2, AL451042.1, AL451047.1, AL451049.1, AL451064.1, AL451067.1, AL451069.2, AL451074.5, AL451081.1, AL451085.1, AL499627.1, AL512274.1, AL512288.1, AL512306.3, AL512380.2, AL512408.1, AL512488.1, AL512598.1, AL512604.3,
AL512625.2, AL512643.1, AL512652.1, AL512770.1, AL512791.1, AL513122.2, AL513164.1, AL513165.1, AL513211.1, AL513218.1, AL513285.1, AL513304.1, AL513314.1, AL513320.1, AL513321.2, AL513324.1, AL513327.1, AL513327.3, AL513412.1, AL513523.3, AL513523.4, AL513542.1, AL583722.1, AL583722.2, AL583722.3,
AL583722.4, AL583810.1, AL583839.1, AL583852.1, AL583856.2, AL583859.1, AL589684.1, AL589739.1, AL589745.2, AL589765.4, AL589765.7, AL589843.1, AL589923.1, AL589935.1, AL589990.1, AL590068.1, AL590133.1, AL590235.1, AL590302.1, AL590408.1, AL590438.1, AL590483.2, AL590560.2, AL590644.1, AL590648.2,
AL590666.3, AL590705.1, AL590714.1, AL590723.1, AL590787.1, AL590822.1, AL590867.1, AL591167.1, AL591212.1, AL591222.1, AL591623.1, AL591684.1, AL591721.1, AL591770.1, AL591845.1, AL591848.3, AL591848.4, AL591895.1, AL592043.1, AL592071.1, AL592078.1, AL592114.3, AL592146.1, AL592164.1, AL592166.1,
AL592211.1, AL592295.4, AL592301.1, AL592309.2, AL592424.1, AL592430.2, AL592431.2, AL592435.2, AL592464.1, AL592464.2, AL592494.2, AL596087.3, AL596094.1, AL596188.1, AL596202.1, AL596244.1, AL596247.1, AL596442.2, AL603756.1, AL603839.1, AL603840.1, AL606468.1, AL606537.1, AL606760.2, AL606970.1,
AL606970.2, AL611929.1, AL627171.1, AL645465.1, AL645608.1, AL645608.2, AL645608.4, AL645608.5, AL645608.7, AL645608.8, AL645924.1, AL645939.4, AL645941.1, AL645941.3, AL662791.1, AL662797.1, AL662844.3, AL662844.4, AL662884.1, AL663074.1, AL669970.1, AL669970.2, AL669970.3, AL671710.1, AL672277.1,
AL683813.1, AL683887.1, AL691403.2, AL691432.2, AL691459.1, AL691482.3, AL713866.1, AL713965.1, AL731555.1, AL731571.1, AL731575.1, AL731577.1, AL731577.2, AL732292.2, AL732314.6, AL732437.1, AL772155.1, AL772202.1, AL772337.2, AL807752.2, AL807752.3, AL807752.5, AL807757.1, AL807761.3, AL844908.1,
AL844908.2, AL928596.1, AL928654.2, AL928921.1, AL929472.3, ALAD, ALAS1, ALB, ALCAM, ALDH16A1, ALDH18A1, ALDH1A1, ALDH1A2, ALDH1A3, ALDH1A3-AS1, ALDH1B1, ALDH1L1, ALDH1L1-AS1, ALDH1L1-AS2, ALDH1L2, ALDH2, ALDH3A1, ALDH3A2, ALDH3B1, ALDH3B2,
ALDH4A1, ALDH5A1, ALDH6A1, ALDH7A1, ALDH7A1P1, ALDH9A1, ALDOA, ALDOC, ALG1, ALG10, ALG10B, ALG11, ALG12, ALG13, ALG14, ALG1L10P, ALG1L1P, ALG1L8P, ALG1L9P, ALG2, ALG3, ALG5, ALG6, ALG8, ALG9,
ALK, ALKAL1, ALKAL2, ALKBH1, ALKBH2, ALKBH3, ALKBH3-AS1, ALKBH4, ALKBH5, ALKBH6, ALKBH7, ALKBH8, ALLC, ALMS1, ALMS1P1, ALOX12, ALOX12B, ALOX12P2, ALOX15, ALOX15B, ALOX15P2, ALOX5, ALOX5AP, ALOXE3, ALPK1,
ALPK2, ALPK2-AS1, ALPK3, ALPL, ALPP, ALS2, ALS2CL, ALX1, ALX4, ALYREF, AMACR, AMANZI, AMBP, AMBRA1, AMD1, AMDHD1, AMDHD2, AMER1, AMER2, AMER3, AMFR, AMH, AMHR2, AMIGO1, AMIGO2,
AMIGO3, AMMECR1, AMMECR1L, AMN, AMN1, AMN1-AS1, AMOT, AMOTL1, AMOTL2, AMPD1, AMPD2, AMPD3, AMPH, AMT, AMTN, AMY2B, AMZ1, AMZ2, AMZ2P1, ANAPC1, ANAPC10, ANAPC11, ANAPC13, ANAPC15, ANAPC15P2,
ANAPC16, ANAPC2, ANAPC4, ANAPC5, ANAPC7, ANG, ANGEL1, ANGEL2, ANGPT1, ANGPT2, ANGPT4, ANGPTL1, ANGPTL2, ANGPTL3, ANGPTL4, ANGPTL5, ANGPTL6, ANGPTL8, ANHX, ANK1, ANK2, ANK3, ANKAR, ANKDD1A, ANKDD1B,
ANKEF1, ANKFN1, ANKFY1, ANKH, ANKHD1, ANKHD1-DT, ANKHD1-EIF4EBP3, ANKIB1, ANKK1, ANKLE1, ANKLE2, ANKMY1, ANKMY2, ANKRA2, ANKRD1, ANKRD10, ANKRD11, ANKRD11-AS2, ANKRD11-AS3, ANKRD11-DT, ANKRD12, ANKRD13A, ANKRD13B, ANKRD13C, ANKRD13C-DT,
ANKRD13D, ANKRD16, ANKRD17, ANKRD17-DT, ANKRD18B, ANKRD19P, ANKRD2, ANKRD20A1, ANKRD20A11P, ANKRD20A18P, ANKRD20A3P, ANKRD20A5P, ANKRD22, ANKRD23, ANKRD24, ANKRD26, ANKRD26P3, ANKRD26P4, ANKRD27, ANKRD28, ANKRD29, ANKRD30A, ANKRD30B, ANKRD30BL, ANKRD31,
ANKRD33, ANKRD33B, ANKRD33BP1, ANKRD34A, ANKRD34B, ANKRD34C-AS1, ANKRD35, ANKRD36, ANKRD36B, ANKRD36BP2, ANKRD36C, ANKRD37, ANKRD39, ANKRD40, ANKRD40CL, ANKRD42, ANKRD42-DT, ANKRD44, ANKRD44-AS1, ANKRD45, ANKRD46, ANKRD49, ANKRD50, ANKRD52, ANKRD53,
ANKRD54, ANKRD55, ANKRD55-AS1, ANKRD6, ANKRD60, ANKRD61, ANKRD62, ANKRD63, ANKRD65, ANKRD7, ANKRD9, ANKS1A, ANKS1B, ANKS3, ANKS6, ANKUB1, ANKZF1, ANLN, ANO1, ANO10, ANO2, ANO3, ANO4, ANO6, ANO7,
ANO8, ANO9, ANOS1, ANP32A, ANP32AP1, ANP32B, ANP32BP1, ANP32E, ANPEP, ANTKMT, ANTXR1, ANTXR2, ANTXRL, ANXA1, ANXA10, ANXA11, ANXA13, ANXA2, ANXA2R, ANXA2R-AS1, ANXA3, ANXA4, ANXA5, ANXA6, ANXA7,
ANXA8, ANXA8L1, ANXA9, AOAH, AOAH-IT1, AOC1, AOC2, AOC3, AOC4P, AOPEP, AOX1, AOX2P, AP000240.1, AP000254.2, AP000282.1, AP000317.1, AP000345.2, AP000347.2, AP000350.5, AP000350.6, AP000355.1, AP000365.1, AP000424.2, AP000426.1, AP000432.1,
AP000439.3, AP000477.1, AP000487.2, AP000547.3, AP000553.2, AP000640.1, AP000654.1, AP000688.3, AP000692.2, AP000721.2, AP000753.1, AP000755.1, AP000757.2, AP000763.4, AP000766.1, AP000769.2, AP000777.1, AP000781.1, AP000785.1, AP000786.1, AP000808.1, AP000821.1, AP000842.1, AP000864.1, AP000873.4,
AP000879.2, AP000892.1, AP000892.3, AP000893.2, AP000894.3, AP000894.4, AP000911.1, AP000915.2, AP000936.1, AP000943.1, AP000944.1, AP000997.2, AP001005.3, AP001007.2, AP001007.3, AP001021.2, AP001025.1, AP001029.1, AP001062.1, AP001062.2, AP001062.3, AP001063.1, AP001065.2, AP001094.1, AP001107.2,
AP001107.3, AP001107.4, AP001107.5, AP001107.6, AP001116.1, AP001157.1, AP001160.2, AP001160.3, AP001172.1, AP001172.2, AP001178.1, AP001178.3, AP001189.4, AP001189.5, AP001198.2, AP001208.1, AP001266.2, AP001267.1, AP001267.2, AP001267.4, AP001269.4, AP001330.4, AP001360.1, AP001363.1, AP001363.2,
AP001372.3, AP001412.1, AP001429.1, AP001432.1, AP001434.1, AP001437.1, AP001439.1, AP001442.1, AP001453.1, AP001453.2, AP001458.1, AP001469.1, AP001469.2, AP001469.3, AP001476.1, AP001476.2, AP001476.3, AP001486.2, AP001496.2, AP001505.1, AP001596.1, AP001610.3, AP001615.1, AP001619.1, AP001619.2,
AP001625.1, AP001626.1, AP001628.1, AP001628.2, AP001775.2, AP001781.1, AP001790.1, AP001893.3, AP001922.3, AP001922.6, AP001970.1, AP001972.1, AP001972.2, AP001972.4, AP002340.1, AP002358.1, AP002360.2, AP002433.1, AP002439.1, AP002478.2, AP002505.1, AP002761.2, AP002761.4, AP002770.1, AP002802.1,
AP002807.1, AP002812.2, AP002815.1, AP002840.1, AP002840.2, AP002856.1, AP002856.3, AP002892.2, AP002893.1, AP002907.1, AP003025.1, AP003027.1, AP003031.1, AP003059.1, AP003059.2, AP003064.1, AP003064.2, AP003068.1, AP003068.3, AP003071.1, AP003071.3, AP003071.4, AP003086.1, AP003096.1, AP003100.1,
AP003119.1, AP003119.3, AP003123.1, AP003128.1, AP003170.4, AP003174.1, AP003174.2, AP003306.1, AP003306.2, AP003355.2, AP003385.3, AP003392.4, AP003393.1, AP003396.3, AP003400.1, AP003419.2, AP003419.3, AP003467.1, AP003469.3, AP003471.1, AP003472.2, AP003476.1, AP003500.1, AP003501.1, AP003550.1,
AP003555.1, AP003555.2, AP003559.1, AP003680.1, AP003717.1, AP003774.1, AP003785.1, AP003900.1, AP003973.2, AP004550.1, AP004609.1, AP004609.3, AP005057.1, AP005120.1, AP005131.2, AP005131.4, AP005131.7, AP005136.3, AP005137.2, AP005202.1, AP005242.3, AP005262.2, AP005264.1, AP005264.3, AP005271.1,
AP005273.1, AP005329.3, AP005357.1, AP005432.1, AP005432.2, AP005436.1, AP005436.2, AP005482.3, AP005899.1, AP005901.2, AP006219.1, AP006248.4, AP006287.2, AP006333.2, AP006545.2, AP006547.1, AP006587.1, AP006621.1, AP006621.4, AP006623.1, AP006748.1, AP007216.1, AP007216.2, AP1AR, AP1B1,
AP1B1P2, AP1G1, AP1G2, AP1M1, AP1M2, AP1S1, AP1S2, AP1S3, AP2A1, AP2A2, AP2B1, AP2M1, AP2S1, AP3B1, AP3B2, AP3D1, AP3M1, AP3M2, AP3S1, AP3S2, AP4B1, AP4E1, AP4M1, AP4S1, AP5B1,
AP5M1, AP5S1, AP5Z1, APAF1, APBA1, APBA2, APBA3, APBB1, APBB1IP, APBB2, APBB3, APC, APC2, APCDD1, APCDD1L, APCDD1L-DT, APCS, APEH, APELA, APEX1, APEX2, APH1A, APH1B, API5, APIP,
APLF, APLN, APLNR, APLP1, APLP2, APMAP, APOA1, APOA2, APOA4, APOA5, APOBEC2, APOBEC3A, APOBEC3B, APOBEC3C, APOBEC3D, APOBEC3F, APOBEC3G, APOBEC3H, APOBEC4, APOBR, APOC2, APOC3, APOC4, APOD, APOE,
APOF, APOL1, APOL2, APOL3, APOL4, APOL6, APOLD1, APOLTP, APOM, APOO, APOOL, APP, APP-DT, APPBP2, APPL1, APPL2, APRG1, APRT, APTR, APTX, AQP1, AQP10, AQP11, AQP12A, AQP2,
AQP3, AQP4, AQP4-AS1, AQP5, AQP5-AS1, AQP6, AQP7, AQP8, AQP9, AQR, AR, ARAF, ARAP1, ARAP1-AS2, ARAP2, ARAP2-AS1, ARAP3, ARB2A, ARC, ARCN1, AREG, AREL1, ARF1, ARF3, ARF4,
ARF5, ARF6, ARFGAP1, ARFGAP2, ARFGAP3, ARFGEF1, ARFGEF1-DT, ARFGEF2, ARFGEF3, ARFIP1, ARFIP2, ARFRP1, ARG1, ARG2, ARGLU1, ARHGAP1, ARHGAP10, ARHGAP11A, ARHGAP11B-DT, ARHGAP12, ARHGAP15, ARHGAP17, ARHGAP18, ARHGAP19, ARHGAP19-SLIT1,
ARHGAP20, ARHGAP21, ARHGAP22, ARHGAP23, ARHGAP24, ARHGAP25, ARHGAP26, ARHGAP26-AS1, ARHGAP27, ARHGAP27P1-BPTFP1-KPNA2P3, ARHGAP28, ARHGAP29, ARHGAP29-AS1, ARHGAP30, ARHGAP31, ARHGAP31-AS1, ARHGAP32, ARHGAP33, ARHGAP35, ARHGAP39, ARHGAP4, ARHGAP40, ARHGAP42, ARHGAP42-AS1, ARHGAP44,
ARHGAP44-AS1, ARHGAP45, ARHGAP5, ARHGAP6, ARHGAP8, ARHGAP9, ARHGDIA, ARHGDIB, ARHGDIG, ARHGEF1, ARHGEF10, ARHGEF10L, ARHGEF11, ARHGEF12, ARHGEF15, ARHGEF16, ARHGEF17, ARHGEF17-AS1, ARHGEF18, ARHGEF19, ARHGEF2, ARHGEF2-AS1, ARHGEF2-AS2, ARHGEF25, ARHGEF26,
ARHGEF26-AS1, ARHGEF28, ARHGEF3, ARHGEF33, ARHGEF37, ARHGEF38, ARHGEF38-IT1, ARHGEF39, ARHGEF4, ARHGEF4-AS1, ARHGEF40, ARHGEF5, ARHGEF6, ARHGEF7, ARHGEF7-AS2, ARHGEF9, ARID1A, ARID1B, ARID2, ARID3A, ARID3B, ARID3C, ARID4A, ARID4B, ARID5A,
ARID5B, ARIH1, ARIH2, ARIH2OS, ARK2C, ARK2N, ARL1, ARL10, ARL11, ARL13B, ARL14, ARL14EP, ARL14EP-DT, ARL14EPP1, ARL15, ARL16, ARL17A, ARL2, ARL2-SNX15, ARL2BP, ARL2BPP10, ARL2BPP5, ARL2BPP6, ARL3, ARL4A,
ARL4C, ARL4D, ARL5A, ARL5AP3, ARL5B, ARL5C, ARL6, ARL6IP1, ARL6IP4, ARL6IP5, ARL6IP6, ARL8A, ARL8B, ARL8BP1, ARLN, ARLNC1, ARMC1, ARMC10, ARMC12, ARMC2, ARMC3, ARMC5, ARMC6, ARMC7, ARMC8,
ARMC9, ARMCX1, ARMCX2, ARMCX3, ARMCX4, ARMCX5, ARMCX5-GPRASP2, ARMCX6, ARMH1, ARMH3, ARMH4, ARMS2, ARNT, ARNT2, ARNT2-AS3, ARNT2-DT, ARPC1A, ARPC1AP1, ARPC1B, ARPC2, ARPC3, ARPC4, ARPC4-TTLL3, ARPC5, ARPC5L,
ARPIN, ARPIN-AP3S2, ARPP19, ARPP21, ARRB1, ARRB2, ARRDC1, ARRDC1-AS1, ARRDC2, ARRDC3, ARRDC3-AS1, ARRDC4, ARSA, ARSB, ARSD, ARSF, ARSG, ARSI, ARSJ, ARSK, ARSL, ART1, ART3, ART4, ART5,
ARTN, ARV1, ARVCF, ARX, AS3MT, ASAH1, ASAH2B, ASAP1, ASAP2, ASAP3, ASB1, ASB10, ASB11, ASB12, ASB13, ASB14, ASB15, ASB15-AS1, ASB16, ASB16-AS1, ASB18, ASB2, ASB5, ASB6, ASB7,
ASB8, ASB9, ASCC1, ASCC2, ASCC3, ASCL1, ASCL2, ASCL3, ASCL4, ASCL5, ASF1A, ASF1B, ASGR1, ASGR2, ASH1L, ASH1L-AS1, ASH2L, ASIC1, ASIC2, ASIC3, ASIC4, ASL, ASMER1, ASNS, ASNSD1,
ASNSP1, ASNSP3, ASPA, ASPG, ASPH, ASPHD1, ASPHD2, ASPM, ASPN, ASPNAT, ASPSCR1, ASRGL1, ASS1, ASS1P10, ASS1P11, ASS1P5, ASS1P7, ASS1P9, ASTE1, ASTILCS, ASTL, ASTN1, ASTN2, ASXL1, ASXL2,
ASXL3, ASZ1, ATAD1, ATAD2, ATAD2B, ATAD3A, ATAD3B, ATAD3C, ATAD5, ATAT1, ATCAY, ATE1, ATF1, ATF2, ATF3, ATF4, ATF5, ATF6, ATF6-DT, ATF6B, ATF7, ATF7-AS1, ATF7-NPFF, ATF7IP, ATF7IP2,
ATG10, ATG101, ATG12, ATG13, ATG14, ATG16L1, ATG16L2, ATG2A, ATG2B, ATG3, ATG4A, ATG4B, ATG4C, ATG4D, ATG5, ATG7, ATG9A, ATG9B, ATIC, ATL1, ATL2, ATL3, ATM, ATMIN, ATMINP1,
ATN1, ATOH1, ATOH7, ATOH8, ATOSA, ATOSB, ATOX1, ATP10A, ATP10A-DT, ATP10B, ATP10D, ATP11A, ATP11A-AS1, ATP11B, ATP11C, ATP12A, ATP13A1, ATP13A2, ATP13A3, ATP13A4, ATP13A5, ATP1A1, ATP1A1-AS1, ATP1A2, ATP1A3,
ATP1A4, ATP1B1, ATP1B2, ATP1B3, ATP23, ATP2A1, ATP2A1-AS1, ATP2A2, ATP2A3, ATP2B1, ATP2B1-AS1, ATP2B2, ATP2B2-IT1, ATP2B3, ATP2B4, ATP2C1, ATP2C2, ATP2C2-AS1, ATP4A, ATP5F1A, ATP5F1AP3, ATP5F1B, ATP5F1C, ATP5F1D, ATP5F1E
